# SARS-CoV-1 activates/modulates innate immune responses

Organism: Homo sapiens
Source: Harmonizome dataset Reactome Pathways 2024
Set type: pathway
Association: protein-pathway associations from curated pathways
Measurement: association by literature curation

Genes (41):
BST2 CASP1 FKBP1A IFIH1 IKBKE IRAK2 IRF3 ITCH KPNA2 KPNB1 MAVS NFKB1 NFKBIA NLRP3 NMI NPIPB3 PCBP2 PPIA PPIB PPIG PPIH PYCARD RCAN3 RELA RIGI
RIPK3 RPS27A RUNX1 SFTPD SIKE1 STING1 TBK1 TKFC TLR7 TOMM70 TRAF3 TRAF6 TRIM25 UBA52 UBB UBC

Link: https://reactome.org/PathwayBrowser/#/R-HSA-9692916
